Gene list: Pathological Fracture
Species: Homo sapiens
Database: Harmonizome dataset DisGeNET Gene-Phenotype Associations
Link: https://www.disgenet.org/browser/0/1/0/C0016663
Set type: phenotype
Association: gene-phenotype associations curated from genetic association studies
Measurement: genetic association by data aggregation from genome-wide association and other genetic association studies

Genes (35):
- GNAS (GNAS complex locus)
- B3GALT6 (beta-1,3-galactosyltransferase 6)
- TP53 (tumor protein p53)
- RB1 (RB transcriptional corepressor 1)
- SLC7A7 (solute carrier family 7 member 7)
- SLC4A1 (solute carrier family 4 member 1 (Diego blood group))
- IFITM5 (interferon induced transmembrane protein 5)
- OCRL (OCRL inositol polyphosphate-5-phosphatase)
- GNPTAB (N-acetylglucosamine-1-phosphate transferase subunits alpha and beta)
- LIFR (LIF receptor subunit alpha)
- HNRNPA2B1 (heterogeneous nuclear ribonucleoprotein A2/B1)
- GBA1 (glucosylceramidase beta 1)
- NOTCH2 (notch receptor 2)
- TCIRG1 (T cell immune regulator 1, ATPase H+ transporting V0 subunit a3)
- ATP7B (ATPase copper transporting beta)
- GK (glycerol kinase)
- SMPD1 (sphingomyelin phosphodiesterase 1)
- TYROBP (transmembrane immune signaling adaptor TYROBP)
- MTAP (methylthioadenosine phosphorylase)
- CHEK2 (checkpoint kinase 2)
- AGXT (alanine--glyoxylate aminotransferase)
- SCARB2 (scavenger receptor class B member 2)
- ALPL (alkaline phosphatase, biomineralization associated)
- PLOD3 (procollagen-lysine,2-oxoglutarate 5-dioxygenase 3)
- PTH1R (parathyroid hormone 1 receptor)
- GREM1 (gremlin 1, DAN family BMP antagonist)
- AGA (aspartylglucosaminidase)
- CCND1 (cyclin D1)
- UROS (uroporphyrinogen III synthase)
- HNRNPA1 (heterogeneous nuclear ribonucleoprotein A1)
- CTC1 (CST telomere replication complex component 1)
- TNFRSF11A (TNF receptor superfamily member 11a)
- VCP (valosin containing protein)
- COL1A1 (collagen type I alpha 1 chain)
- LRP5 (LDL receptor related protein 5)
